# GO0060428 lung epithelium development

Organism: Mus musculus
Source: miEAA, miRWalk GO mature

microRNAs (6):
mmu-miR-17-5p, mmu-miR-181b-5p, mmu-miR-301b-3p, mmu-miR-31-5p, mmu-miR-425-5p, mmu-miR-7b-5p
